microRNA set: Highly expressed in Fibroblast periodontal ligament fetal
Species: Mus musculus
Database: miEAA, Cellular miRNAome Highly expressed mature

microRNAs (10):
mmu-miR-199b-5p, mmu-miR-92a-3p, mmu-miR-222-3p, mmu-miR-99b-5p, mmu-miR-125b-5p, mmu-miR-21a-5p, mmu-miR-22-3p, mmu-let-7f-5p, mmu-miR-100-5p, mmu-let-7c-5p
